Organism: Drosophila melanogaster
Source: Gene Ontology annotations
Aspect: molecular function
Evidence codes: IBA biological aspect of ancestor; IDA direct assay; IMP mutant phenotype; NAS non-traceable author statement; TAS traceable author statement

Genes annotated directly (3):
- CG1894 (uncharacterized protein): enables, IBA
- Tip60 (Tat interactive protein 60kDa): enables, IBA
- mof (males absent on the first): enables, IDA PMID:10882077; TAS PMID:14745831; IDA PMID:18510926; IDA PMID:20620953; 5 more

Complexes and other annotated entities (1):
- Male specific lethal complex: enables, NAS PMID:25934013

GO term: histone H4K16 acetyltransferase activity
Catalysis of the reaction: acetyl-CoA + histone H4 L-lysine (position 16) = CoA + histone H4 N6-acetyl-L-lysine (position 16). This reaction represents the addition of an acetyl group to the lysine at position 16 of histone H4.
Identifier: GO:0046972
Synonyms: histone acetylase activity (H4-K16 specific); histone acetyltransferase activity (H4-K16 specific); histone lysine acetyltransferase activity (H4-K16 specific)
Parent terms: is a histone H4 acetyltransferase activity
